# B cell, Pancreatic islet

Organism: Mus musculus
Source: CellMarker 2.0
Tissue: Pancreatic islet
Condition: normal

Marker genes (1):
- Ms4a1 (membrane-spanning 4-domains, subfamily A, member 1): experiment (PMID 31740819)

Cell Ontology: CL:0000236
Papers: Fast, sensitive, and accurate integration of single cell data with Harmony. Nature methods 2019 (PMID 31740819)
